Organism: Homo sapiens
Source: Enrichr library Enrichr Users Contributed Lists 2020
Set type: gene lists contributed by users
Resource: https://maayanlab.cloud/Enrichr

Genes (30):
FN1, NAT2, COL1A1, FGFR3, SULF1, COL5A1, COL5A2, VCAN, TNFAIP6, NAT1, POSTN, COL1A2, CYP2B6, CEP55, RRM2, COL11A1, GRB14, STAT1, AGR2, MLLT11, SCD, BGN, SPARC, LRRC15, ASPN,
CERS6, LEF1, GPRC5A, COL3A1, THBS2

Set: breastup, dataset: 0669857294628768c50a167e71add0b8
